# alimentary muscle

Organism: Caenorhabditis elegans
Source: WormBase anatomy annotations
Further genes annotated only to more specific terms: 3497

muscle of the alimentary organ system.

Genes expressed here (1):
- rib-1 (Exostosin-1 homolog): WBPaper00050624

Identifier: WBbt:0005820
Parent terms: is a non-striated muscle
Child terms with annotated genes: pharyngeal muscle cell (2208); enteric muscle (1606)
